Organism: Rattus norvegicus
Source: Rat Genome Database disease ontology annotations
Evidence codes: ISO sequence orthology

Genes annotated directly (1):
- Gba1 (glucosylceramidase beta 1): ISO from CTD; ISO from ClinVar PMID:10079102 | susceptibility, ISO from OMIM

Disease: Gaucher's disease type IIIC
A Gaucher's disease type III characterized by additional presence of cardiovascular calcifications that has material basis in homozygosity for an asp409-to-his (D409H) mutation in the GBA1 gene on chromosome 1q22.
Identifier: DOID:0112250
Synonyms: cardiovascular Gaucher disease; Gaucher disease-ophthalmoplegia-cardiovascular calcification syndrome; Gaucher disease type 3C; Gaucher disease type IIIc; Gaucher-like disease; GD3C
Parent terms: is a Gaucher's disease type III
